Relations of Homo sapiens DPYSL2 in MSigDB transcription factor motif sets, through Pathway Commons

DPYSL2 has its expression controlled by AHR; CUX1; DDIT3; E2F1; FOXQ1; GATA1; GATA2; HAND1; KAT2B; LEF1; NFIL3; NRF1; PAX4; POU2F1; RB1; SOX9; SP1; SPZ1; SREBF1; STAT5A; STAT6; TEF; TFDP1; ZHX2.